microRNA set: FANCC
Species: Homo sapiens
Database: miEAA, NPInter mature

microRNAs (11):
hsa-miR-15b-5p, hsa-miR-18a-3p, hsa-miR-18b-5p, hsa-miR-217-5p, hsa-miR-320b, hsa-miR-320c, hsa-miR-320d, hsa-miR-324-3p, hsa-miR-4429, hsa-miR-4735-5p, hsa-miR-539-3p
